allosteric
Homo sapiens, Harmonizome dataset GeneRIF Biological Term Annotations

Set type: biological term
Association: gene-biological term associations from literature-supported statements describing functions of genes
Measurement: association by literature curation

Genes (233):
ABCB1, ABCC3, ABCG2, ABL1, ADA, ADGRG6, ADORA1, ADORA2A, ADORA3, ADRB2, ALAD, ALB, ALOX15B, APP, AR, ARF1, ARF6, ARFGAP1, ARHGEF1, ARHGEF25, ARL2, ARL3, ARRB2, ATP7B, BAX,
BDKRB1, BRAF, CAB39, CACNG2, CALB1, CASP1, CASP3, CASP6, CASP7, CASR, CBS, CCR2, CCR5, CD4, CDC42, CDKN1A, CFTR, CHD1L, CHEK1, CHRM1, CHRM2, CHRM4, CHRNA7, CISD1, CLDN2,
CNDP2, CNR1, CPM, CSNK2A1, CTH, CTSK, CXCR2, CXCR4, CYP17A1, CYP3A4, CYTH2, DLC1, DPP8, DPP9, DRD2, DRD4, EED, EGF, EGFR, EP300, ERBB2, ERBB3, ERG, ESR1, F10,
F2, F2RL3, F3, F7, F9, FABP6, FASN, FCER2, FFAR2, FMR1, FN1, FOS, FUS, FXN, GAB1, GABBR1, GABRA1, GABRB1, GABRB2, GABRB3, GABRG2, GCHFR, GCK, GCKR, GLRA1,
GLS, GLUD1, GLUD2, GMPS, GNAI2, GNPDA1, GP1BA, GRB2, GRIA1, GRIK2, GRM1, GRM2, GRM5, GSTP1, GYS1, HBA1, HBA2, HBB, HBZ, HGF, HSPA4, HTR3A, HTR3B, HTRA2, ICAM1,
IDH3A, IGF1R, IRF1, ITGA2B, ITGA5, ITGAL, ITGB1, ITGB3, JUN, KIF11, KIF5B, LDLR, LOXL2, LRP1, LRPAP1, LTBR, MAP2K1, MAP3K14, MAPK10, MAPK14, MAPT, MDM2, ME3, MET, MIF,
MYB, NCOA6, NPR3, NR1I2, NR3C1, NT5C2, OPRD1, OPRM1, OXTR, P2RX4, P2RX7, PAH, PARN, PARP1, PCSK9, PDGFRB, PFKM, PGR, PHGDH, PIK3CA, PIK3CG, PIK3R1, PKM, PRKACA, PRKAG3,
PRKCE, PRKDC, PRMT3, PRPS1, PSD, PSEN1, PTEN, PTGS2, PTPN11, RAD51, RANBP2, RANGAP1, RXFP3, RXRA, SAMHD1, SERPINA6, SERPINA7, SERPINC1, SERPINE1, SLC29A1, SLC4A1, SLC6A11, SLC6A13, SLC6A4, SLC6A9,
SNAPC4, SNCA, SOAT1, SOD1, SOS1, SRR, ST3GAL5, STK11, STRADA, SUMO1, SYK, TAMALIN, TAS1R2, TAS1R3, TERC, TERT, THRA, TLR4, TNFRSF1A, TP53, TPSB2, TRAF3, TSHR, UBE2D3, UBE2I,
UBE4B, UGDH, USP22, USP7, VDR, VWF, WARS1, WAS
